Organism: Danio rerio
Source: FishEnrichr library Phenotype GeneRIF Predicted zscore
Set type: genes predicted for the term from their co-expression with genes already linked to it

Genes (91):
- zeb1b (zinc finger E-box binding homeobox 1b)
- plod1a (procollagen-lysine, 2-oxoglutarate 5-dioxygenase 1a)
- tnnt3a (troponin T type 3a (skeletal, fast))
- gatm (glycine amidinotransferase (L-arginine:glycine amidinotransferase))
- smad1 (SMAD family member 1)
- meis3 (myeloid ecotropic viral integration site 3)
- col4a6 (collagen, type IV, alpha 6)
- pou3f2b (POU class 3 homeobox 2b)
- mybpc2b (myosin binding protein Cb)
- igf2bp1 (insulin like growth factor 2 mRNA binding protein 1)
- frem3 (Fras1 related extracellular matrix 3)
- cdon (cell adhesion associated, oncogene regulated)
- trim63a (tripartite motif containing 63a)
- chrnd (cholinergic receptor nicotinic delta subunit)
- hoxd4a (homeobox D4a)
- mylpfa (myosin light chain, phosphorylatable, fast skeletal muscle a)
- sgca (sarcoglycan, alpha)
- macf1a (microtubule actin crosslinking factor 1a)
- unc45b (unc-45 myosin chaperone B)
- myhz2 (myosin, heavy polypeptide 2, fast muscle specific)
- lama5 (laminin subunit alpha 5)
- tmod4 (tropomodulin 4 (muscle))
- ppp2r3a (protein phosphatase 2, regulatory subunit B'', alpha)
- col2a1a (collagen, type II, alpha 1a)
- vdac2 (voltage-dependent anion channel 2)
- stac3 (SH3 and cysteine rich domain 3)
- nes (nestin)
- rapsn (receptor-associated protein of the synapse, 43kD)
- hoxb8a (homeobox B8a)
- cav3 (caveolin 3)
- efemp2a (EGF-like fibulin extracellular matrix protein 2a)
- hsp90aa1.1 (heat shock protein 90 alpha family class A member 1, tandem duplicate 1)
- lfng (LFNG O-fucosylpeptide 3-beta-N-acetylglucosaminyltransferase)
- egfl6 (EGF like domain multiple 6)
- cav1 (caveolin 1)
- gli2a (GLI family zinc finger 2a)
- dbx1b (developing brain homeobox 1b)
- smyhc1 (slow myosin heavy chain 1)
- nr2f1a (nuclear receptor subfamily 2, group F, member 1a)
- ngs (notochord granular surface)
- tnni2a.4 (troponin I type 2a (skeletal, fast), tandem duplicate 4)
- col11a2 (collagen, type XI, alpha 2)
- fabp1b.1 (fatty acid binding protein 1b, tandem duplicate 1)
- vclb (vinculin b)
- ptch2 (patched 2)
- epha4a (eph receptor A4a)
- znf503 (zinc finger protein 503)
- actn3a (actinin alpha 3a)
- gpib (glucose-6-phosphate isomerase b)
- dld (deltaD)
- ascl1b (achaete-scute family bHLH transcription factor 1b)
- col4a5 (collagen type IV alpha 5 chain)
- fbn3 (fibrillin 3)
- meis1b (Meis homeobox 1 b)
- dla (deltaA)
- nkx6-1 (NK6 homeobox 1)
- hoxc9a (homeobox C9a)
- fras1 (Fraser extracellular matrix complex subunit 1)
- notch3 (notch receptor 3)
- isl2a (ISL LIM homeobox 2a)
- dtnba (dystrobrevin, beta a)
- gamt (guanidinoacetate N-methyltransferase)
- neurog1 (neurogenin 1)
- flncb (filamin C, gamma b (actin binding protein 280))
- gli1 (GLI family zinc finger 1)
- boc (BOC cell adhesion associated, oncogene regulated)
- jam3b (junctional adhesion molecule 3b)
- rpl22 (ribosomal protein L22)
- pdlim7 (PDZ and LIM domain 7)
- atp1a2a (ATPase Na+/K+ transporting subunit alpha 2a)
- col18a1a (collagen type XVIII alpha 1 chain a)
- dmd (dystrophin)
- myh10 (myosin, heavy chain 10, non-muscle)
- cxcl12b (C-X-C motif chemokine ligand 12b)
- rock2a (rho-associated, coiled-coil containing protein kinase 2a)
- smyd1b (SET and MYND domain containing 1b)
- tnnt2c (troponin T2c, cardiac)
- mef2ca (myocyte enhancer factor 2ca)
- arxa (aristaless related homeobox a)
- gja2 (gap junction protein, alpha 2)
- cdh2 (cadherin 2, type 1, N-cadherin (neuronal))
- mdka (midkine a)
- actc2 (actin, alpha, cardiac muscle 2)
- msrb3 (methionine sulfoxide reductase B3)
- rpl5a (ribosomal protein L5a)
- lrrc39 (leucine rich repeat containing 39)
- myo18aa (myosin XVIIIAa)
- styxl2 (serine/threonine/tyrosine interacting like 2)
- fgfr2 (fibroblast growth factor receptor 2)
- smyd1a (SET and MYND domain containing 1a)
- myo18ab (myosin XVIIIA b)

Gene list: striated muscle myosin thick filament assembly
